# chloride transmembrane transport (GO:1902476)

Organism: Danio rerio
Source: FishEnrichr library GO Biological Process 2018
Set type: genes annotated to a Gene Ontology biological process

Genes (41):
slc26a4 gabra6a si:cabz01102082 slc12a7b slc26a5 clcn7 glra2 slc26a6l1 gabra6b slc26a10 slc12a7a slc12a2 slc26a2 slc12a8 slc12a9 glrbb clcn6 glra1 glra4a si:cabz01090193 glra3 zgc:153039 gabra4 slc12a10 glrba
slc12a5b gabra2a slc12a3 slc12a1 gabrg1 gabra3 slc26a3.1 slc26a6.1 gabrg2 gabra5 si:ch211-117c9 glra4b cftr gabra1 slc12a4 slc26a1
